# Pla2g16

Organism: Mus musculus
Source: miEAA, miRTarBase mature

microRNAs (3):
- mmu-miR-3082-5p
- mmu-miR-3105-5p
- mmu-miR-665-3p
